ZNF367 human tf ARCHS4 coexpression
Homo sapiens, Enrichr library ARCHS4 TFs Coexp

Set type: genes whose expression correlates most with the named gene across public RNA-seq samples
Resource: http://amp.pharm.mssm.edu/archs4

Genes (299):
ETF1, CENPU, TCF19, NUF2, ALYREF, CEP55, HSPA9, PAICS, HJURP, KLHL15, HNRNPL, AQP10, IPO4, PBK, HNRNPUL1, CCT5, RUMY3, NUSAP1, SRM, HNRNPF, HNRNPU, NOP14, MCM6, CSE1L, H2AX,
PI4K2B, MASTL, KIF15, CENPO, H1-2, ATAD2, LMNB1, URB2, ANLN, IRAK1, MCM5, MAD2L1, DEK, E2F7, CDKN2C, SSRP1, SF3B3, NUP153, HOXC13, SRSF1, PPIA, NCAPD2, NUP205, FBXO5, DNAJC9,
TYMS, USP1, INCENP, DHFR, MCM2, GLE1, TARS1, WDR5, DDX11, RRM1, MCMBP, MKI67, FANCA, KHSRP, DAZAP1, TFRC, BOP1, FEN1, NT5M, MTHFD1L, MCM10, ESPL1, SERBP1, PCNA, TICRR,
AHCTF1, EXO1, NUP155, PARP1, ANP32B, UBE3C, GTF3C4, GCN1, RCC2, NAA50, SRPK1, EIF2AK1, TOPBP1, CDK2, PPBPP2, UBTF, PTBP1, SHCBP1, PRKDC, NONO, SENP3, IQGAP3, TCOF1, RFWD3, HEATR1,
VARS1, ASPM, NSD2, SNRPA, CKAP5, MTA2, UBL4A, TRIP13, PDS5A, CKAP2L, TOB2P1, TUBB1, ARHGAP11A, SLC7A1, RPS17, IPO5, CCNF, TFDP1, RACGAP1, PPM1G, HCFC1, CDCA7, CDC20, UBE2S, MEPCE,
BRD2, CDCA7L, PHF19, MCM3, DCLRE1B, FANCI, CHAF1A, RAD23B, ATAD3A, MELK, SCGB1C1, RP11-1180F24.1, CIP2A, NSUN2, SRSF2, IMPDH2, SUZ12, POLE, DIAPH3, SPDL1, MCM7, NUP58, PKN3, MYBL2, MAP3K7CL,
CDC6, KIF2C, TPX2, CLTC, GINS1, ABCB10, H2BC11, UBA2, MAZ, HNRNPAB, SF3A1, RCC1, RP11-797J4.1, DDX21, NCAPH, HDGF, RPL4, RRM2, SFPQ, RRP1B, CAVIN2, ORC1, RP11-578F21.9, HSPD1, BRIP1,
DHX15, PLK4, ZNF217, BAZ1B, CDCA4, EIF4G1, POLQ, BUB1, XK, RP11-686D22.3, H2AC11, XPO1, AKAP19, CCT3, KIFC1, NCAPG2, TRIM28, ZFP91, KIF20B, RECQL4, CTPS1, H3C10, E2F1, BUB1B, NOLC1,
RAD51AP2, TRAV30, WDHD1, TREML1, CLPTM1L, NCAPG, ATF4, SLBP, SPAG5, ANAPC1, HASPIN, SMC2, GSTA6P, KPNB1, KIF11, POLA1, KIF4A, LMNB2, CBX3, HMMR, CDC25A, CANX, RPA1, MCM4, CXCR2P1,
NCAPD3, ZWINT, SLC1A5, E2F8, SRRT, PA2G4, RUFY1, TACC3, PRPF19, RBL1, DTL, H2AC6, CAPRIN1, NUP210, ECT2, ZNF185, KIF23, YBX1, RPSA, DIAPH1, EIF3B, CTNNAL1, DHX9, NUP188, PES1,
NUFIP2, CNOT1, IPO7, PKMYT1, BRCA1, CCT6A, DEPDC1, CAD, NOP9, FOXM1, WDR76, SPO11, CDK1, MYBBP1A, U2AF2, KMT5A, SYNCRIP, TMPO, PDCD11, SCGB1C2, CDT1, MSH6, PF4V1, DDX11L2, ZMYND19,
SMC1A, TNPO1, CDCA5, NCBP2L, PKM, KIF14, STIL, KIF20A, RBBP8, PABPC4, TIMELESS, ENTR1, CCNA2, PRPF8, SMCO2, JPT2, XPOT, ILF3, LRPPRC, NEMP1, MTDH, EIF3A, RPL7A, MTPN
